# response to muscle activity involved in regulation of muscle adaptation

Organism: Gallus gallus
Source: Gene Ontology annotations
Aspect: biological process
Evidence codes: ISS sequence or structural similarity

Any process that results in a change in state or activity of a cell or an organism (in terms of movement, secretion, enzyme production, gene expression, etc.) as a result of a muscle activity stimulus. This process occurs as part of the regulation of muscle adaptation.

Genes annotated directly (1):
- MYOG (myogenin): involved in, ISS

Identifier: GO:0014873
Synonyms: response to fatigue
Parent terms: is a response to muscle activity; part of regulation of muscle adaptation
